Phenotype: Elevated circulating follicle stimulating hormone level
Species: Homo sapiens
Database: Human Phenotype Ontology gene annotations
Description: An elevated concentration of follicle-stimulating hormone in the blood.
Identifier: HP:0008232
Synonyms: Elevated follicle stimulating hormone; Elevated follicle-stimulating hormone; Elevated FSH level; Elevated plasma follicle stimulating hormone; Increased circulating follicle stimulating hormone level
Parent terms: is a Increased circulating gonadotropin level; is a Abnormal circulating follicle-stimulating hormone concentration

Genes with this phenotype in their diseases (62):
- AR (androgen receptor): androgen insensitivity syndrome (OMIM:300068)
- BMPR1B (bone morphogenetic protein receptor type 1B): acromesomelic dysplasia 3 (OMIM:609441, 1/1)
- BNC1 (basonuclin zinc finger protein 1): premature ovarian failure 16 (OMIM:618723)
- C14orf39 (chromosome 14 open reading frame 39): premature ovarian failure 18 (OMIM:619203, 1/1)
- CBX2 (chromobox 2): 46,XY sex reversal 5 (OMIM:613080, 1/1)
- CLPP (caseinolytic mitochondrial matrix peptidase proteolytic subunit): Perrault syndrome 3 (OMIM:614129, 8/8)
- CNBP (CCHC-type zinc finger nucleic acid binding protein): myotonic dystrophy type 2 (OMIM:602668)
- CYB5A (cytochrome b5 type A): 46,XY difference of sex development due to isolated 17,20-lyase deficiency (ORPHA:90796, very frequent)
- CYP11A1 (cytochrome P450 family 11 subfamily A member 1): 46,XY difference of sex development-adrenal insufficiency due to CYP11A1 deficiency (ORPHA:168558, frequent); Inherited isolated adrenal insufficiency due to partial CYP11A1 deficiency (ORPHA:289548, frequent)
- CYP17A1 (cytochrome P450 family 17 subfamily A member 1): 46,XY difference of sex development due to isolated 17,20-lyase deficiency (ORPHA:90796, very frequent); Congenital adrenal hyperplasia due to 17-alpha-hydroxylase deficiency (ORPHA:90793, frequent)
- DAP3 (death associated protein 3): Perrault syndrome 7 (OMIM:621101, 2/2)
- DHX37 (DEAH-box helicase 37): 46,XY sex reversal 11 (OMIM:273250); 46,XY partial gonadal dysgenesis (ORPHA:251510, very frequent)
- DIAPH2 (diaphanous related formin 2): premature ovarian failure 2A (OMIM:300511, 2/2)
- ERCC6 (ERCC excision repair 6, chromatin remodeling factor): premature ovarian failure 11 (OMIM:616946)
- ESR2 (estrogen receptor 2): ovarian dysgenesis 8 (OMIM:618187, 1/1)
- FANCM (FA complementation group M): spermatogenic failure 28 (OMIM:618086, 3/3); primary ovarian insufficiency 15 (OMIM:618096, 2/2)
- FGD1 (FYVE, RhoGEF and PH domain containing 1): Aarskog-Scott syndrome, X-linked (OMIM:305400, 1/1)
- FIGLA (folliculogenesis specific bHLH transcription factor): premature ovarian failure 6 (OMIM:612310)
- FKBP6 (FKBP prolyl isomerase family member 6 (inactive)): spermatogenic failure 77 (OMIM:620103, 6/6)
- FOXL2 (forkhead box L2): Blepharophimosis-ptosis-epicanthus inversus syndrome plus (ORPHA:572333, occasional)
- GATA4 (GATA binding protein 4): 46,XY partial gonadal dysgenesis (ORPHA:251510, very frequent)
- GCNA (germ cell nuclear acidic peptidase): spermatogenic failure, X-linked, 4 (OMIM:301077, 5/7)
- GDF9 (growth differentiation factor 9): premature ovarian failure 14 (OMIM:618014, 1/1)
- HFM1 (helicase for meiosis 1): premature ovarian failure 9 (OMIM:615724, 3/3)
- HROB (homologous recombination factor with OB-fold): Ovarian Dysgenesis 11 (OMIM:620897, 3/3)
- KASH5 (KASH domain containing 5): Primary Ovarian Insufficiency 22 (OMIM:620548, 2/2)
- KISS1R (KISS1 receptor): central precocious puberty 1 (OMIM:176400)
- LHB (luteinizing hormone subunit beta): hypogonadotropic hypogonadism 23 with or without anosmia (OMIM:228300, 3/3)
- MAP3K1 (mitogen-activated protein kinase kinase kinase 1): 46,XY partial gonadal dysgenesis (ORPHA:251510, very frequent)
- MCM8 (minichromosome maintenance 8 homologous recombination repair factor): premature ovarian failure 10 (OMIM:612885)
- MCM9 (minichromosome maintenance 9 homologous recombination repair factor): 46,XX ovarian dysgenesis-short stature syndrome (OMIM:616185, 3/3)
- MEIOB (meiosis specific with OB-fold): premature ovarian failure 23 (OMIM:620686, 4/4)
- MGA (MAX dimerization protein MGA): Premature Ovarian Failure 26 (OMIM:621065)
- MRPS22 (mitochondrial ribosomal protein S22): ovarian dysgenesis 7 (OMIM:618117, 3/4)
- MSH4 (mutS homolog 4): premature ovarian failure 20 (OMIM:619938, 2/2)
- MSH5 (mutS homolog 5): premature ovarian failure 13 (OMIM:617442, 2/2)
- NR0B1 (nuclear receptor subfamily 0 group B member 1): 46,XY partial gonadal dysgenesis (ORPHA:251510, very frequent)
- NR5A1 (nuclear receptor subfamily 5 group A member 1): premature ovarian failure 7 (OMIM:612964, 9/9); 46,XY sex reversal 3 (OMIM:612965, 3/3); 46,XY partial gonadal dysgenesis (ORPHA:251510, very frequent)
- NSMCE2 (NSE2 SUMO ligase component of SMC5/6 complex): Seckel syndrome 10 (OMIM:617253)
- POR (cytochrome p450 oxidoreductase): Congenital adrenal hyperplasia due to cytochrome P450 oxidoreductase deficiency (ORPHA:95699, occasional)
- PPP2R3C (protein phosphatase 2 regulatory subunit B''gamma): gonadal dysgenesis, dysmorphic facies, retinal dystrophy, and myopathy (OMIM:618419)
- PSMC3IP (PSMC3 interacting protein): ovarian dysgenesis 3 (OMIM:614324, 3/3)
- RBBP7 (RB binding protein 7, chromatin remodeling factor): X-linked spermatogenic failure 9 (OMIM:301137, 2/2)
- RBSN (rabenosyn, RAB effector): congenital myelofibrosis with anemia, neutropenia, developmental delay, and ocular abnormalities (OMIM:620939, 2/3)
- SHOC1 (shortage in chiasmata 1): spermatogenic failure 75 (OMIM:619949, 2/2)
- SLC30A7 (solute carrier family 30 member 7): ZIEGLER-HUANG SYNDROME (OMIM:620501, 2/2)
- SOHLH1 (spermatogenesis and oogenesis specific basic helix-loop-helix 1): ovarian dysgenesis 5 (OMIM:617690, 4/4)
- SOX9 (SRY-box transcription factor 9): 46,XX sex reversal 2 (OMIM:278850, 2/2); 46,XY partial gonadal dysgenesis (ORPHA:251510, very frequent)
- SPATA22 (spermatogenesis associated 22): Primary Ovarian Insufficiency 25 (OMIM:621002, 2/2)
- SPIDR (scaffold protein involved in DNA repair): ovarian dysgenesis 9 (OMIM:619665, 3/3)
- SRY (sex determining region Y): 46,XY sex reversal 1 (OMIM:400044, 1/1); 46,XX sex reversal 1 (OMIM:400045); 46,XY partial gonadal dysgenesis (ORPHA:251510, very frequent)
- STAG3 (STAG3 cohesin complex component): premature ovarian failure 8 (OMIM:615723, 5/5)
- SYCP2L (synaptonemal complex protein 2 like): premature ovarian failure 24 (OMIM:620840, 2/2)
- TAF4B (TATA-box binding protein associated factor 4b): spermatogenic failure 13 (OMIM:615841, 4/4)
- TP63 (tumor protein p63): premature ovarian failure 21 (OMIM:620311, 11/11)
- VAMP7 (vesicle associated membrane protein 7): 46,XY partial gonadal dysgenesis (ORPHA:251510, very frequent)
- WT1 (WT1 transcription factor): 46,XY partial gonadal dysgenesis (ORPHA:251510, very frequent)
- WWOX (WW domain containing oxidoreductase): 46,XY partial gonadal dysgenesis (ORPHA:251510, very frequent)
- XRCC2 (X-ray repair cross complementing 2): premature ovarian failure 17 (OMIM:619146, 1/1)
- ZFPM2 (zinc finger protein, FOG family member 2): 46,XY partial gonadal dysgenesis (ORPHA:251510, very frequent)
- ZMYND15 (zinc finger MYND-type containing 15): spermatogenic failure 14 (OMIM:615842, 3/3)
- ZSWIM7 (zinc finger SWIM-type containing 7): ovarian dysgenesis 10 (OMIM:619834, 2/2)
